Gene set: SLC25A4
Species: Homo sapiens
Database: Harmonizome dataset Pathway Commons Protein-Protein Interactions
Description: solute carrier family 25 (mitochondrial carrier; adenine nucleotide translocator), member 4. This gene is a member of the mitochondrial carrier subfamily of solute carrier protein genes. The product of this gene functions as a gated pore that translocates ADP from the cytoplasm into the mitochondrial matrix and ATP from the mitochondrial matrix into the cytoplasm. The protein forms a homodimer embedded in the inner mitochondria membrane. Mutations in this gene have been shown to result in autosomal dominant progressive external opthalmoplegia and familial hypertrophic cardiomyopathy. [provided by RefSeq, Jun 2013] (NCBI Entrez Gene Database, 291)
Link: http://www.ncbi.nlm.nih.gov/gene/291
Set type: interacting protein
Association: protein-protein associations from low-throughput or high-throughput protein-protein interaction data
Measurement: association by data aggregation

Genes (1093):
H2BC5, COX5A, TUBA1A, KHDRBS1, GIGYF1, DOCK8, MRPS26, RAD23A, COPE, RPL19, NOA1, H2AC25, PGAP1, TMED7, NGRN, HRNR, SLC7A5, DHRS7, H2BC17, KARS1, LRRC47, RFT1, RTCB, IQGAP3, ABLIM1,
ACADVL, DLST, BZW1, EEF2, IMMT, SCAMP3, NONO, ARL2, HSD17B12, NDUFS3, GPC4, CHD4, UBE2C, HNRNPF, MRPS2, EPRS1, COPG2, DNAJB1, PGM3, LZTR1, TICAM2, TIMM21, PTPN11, NFKBIA, PRDX1,
RPS23, CANX, CCDC85C, HNRNPDL, PNKD, TFAM, ATP5F1C, VCP, RCC1L, RPL15, DLD, EFTUD2, TMED2, CCDC9, TRRAP, CDK2, HYOU1, ALDH2, PCNA, RFC1, LETM1, EIF3H, MYH10, RPS19, RPL24,
MRPL12, ALDH8A1, IGF2BP2, PPP1R12A, RPL35A, PGGT1B, CDC42EP1, CTNNA1, E2F3, HNRNPR, SENP3, TIMMDC1, MRPS30, TNXB, NOMO3, SMU1, RPL29, MRPS18A, EIF3I, RANBP9, ABLIM3, TCERG1, AP2A1, ATAD3B, MRPL40,
SF3B3, KAT2A, SAFB2, DDX17, MOV10, TMEM109, ALDH18A1, IPO7, FAF1, NOLC1, RPS4X, PSMD3, S100A8, PPP2R5C, IMPDH2, AKAP8L, NDUFA8, TWNK, METTL17, HNRNPC, MARS1, LAGE3, SEC22B, H2BC13, SEC61B,
ETFA, SLC25A18, SLFN5, RPL36, PIK3R1, EEF1A1, SLC37A4, ITPR3, EEF1A2, RPUSD3, SMARCA1, UQCRC1, MTPAP, ATP5F1D, SET, CKAP5, NOTCH3, HUWE1, RPL26, NAT1, STIP1, MMUT, NAT10, SLC39A7, ELOB,
TMX1, EGFR, ATP5PF, PRKN, CHCHD1, RPS24, CSE1L, PELO, ARCN1, COX17, VAV2, ACOT8, NPLOC4, PPP2R1B, HNRNPAB, KPNA2, PIK3CA, ATP5PD, H2BC15, RTRAF, HSPA5, FANCD2, MYH9, H2BC12, NUP107,
PKM, SLC25A31, SACM1L, ALG1, NCLN, MDM2, TMLHE, MRPL15, USP34, SNRNP200, FARSA, MRPL4, CCDC124, FOXK1, H2AC19, NQO2, NDUFA9, H2AC13, SCIN, RACGAP1, PCBP1, YME1L1, SMAD6, MRPS17, SF3B2,
ATP5PO, CSNK2B, RPL13, C3, SUCLA2, THOC2, MRPS11, ZNG1F, CHP1, ALYREF, EEF1A1P5, COPA, TRAFD1, MALSU1, COQ8A, AHCTF1, IRS4, GTPBP10, CAMK2G, GANAB, NR3C1, KRT7, NR4A1, MAIP1, ACTB,
NTPCR, NME4, OBSL1, MOGS, HSP90AA1, GSTM3, CYB5R3, ARNT, SPTAN1, UBR4, ELAVL1, H2BC18, RARS1, PARP1, MRPL54, MRPL43, GTF2I, TRMT10C, MRPL46, SNRPD2, PIK3CB, STUB1, GALNT2, TPM2, SERBP1,
AGO1, RPL14, FAM151B, PPP2CB, EEF1G, ADGRF5, TUBB2B, NSUN4, ACTN4, SUMO4, FANCI, UACA, CFL2, AGK, HSP90AB1, COPS5, SLC3A2, USP11, ATP5MF, C1QBP, EIF3L, EIF4A3, STT3A, LRRFIP2, RAB21,
TOMM7, ERP44, LMNA, MGMT, MRPL24, ACTR3, TAGLN2, SMARCA5, MRPL18, ADRM1, SRSF2, TNS2, LRPPRC, EMD, AUP1, PUS1, CPSF1, UBD, FAR1, NUP93, CEBPZ, GNB3, ISCA1, PSMD2, MCM3,
TUBB6, THNSL1, FASTKD1, RAB5C, ANXA2, PHB1, RPS16, KRT8, RPLP2, VIM, PPP1CA, SERPINH1, RPS12, YARS2, BCLAF1, TSR1, NUMA1, KDELR2, H2AC7, LYPLAL1, ERLIN2, SKIC3, H2AJ, EIF4EBP3, RPS5,
YBX3, RPSA, PABPN1, SMAP1, TCP1, TOR1AIP1, CLASP1, RPS26, DNAJB11, CTTN, MAD2L1, LRRK2, PSMC6, MYH14, TPM1, STAT1, AP3B1, ATXN10, ATP5F1A, MSH6, TNPO3, MATR3, PRKRA, GSTP1, PYCR1,
ATAD3A, SV2A, CD59, MRPL48, PHGDH, PHB2, DDX6, CLPB, DHX16, TNPO2, ESYT2, PPP3CA, CBR1, PABPC4, VAT1, RBBP4, ZMPSTE24, DDX39B, ARPC5, RPS8, POLG, EIF3M, PRDX5, CSNK2A1, ATP5F1B,
PCCB, AIFM1, INTS3, SNRNP70, RPL3, MRPS28, HNRNPM, RPL10L, TAOK2, PTCD1, MYO1B, ACTR2, CCT2, MAGED2, ACTG1, NDUFS2, ARPC3, RBSN, MRPL2, PFKP, ACADS, SRP14, CLTA, POLDIP2, ALDH1B1,
THOC1, HNRNPA2B1, DDX3Y, TOMM22, SPTBN1, AP2B1, SLC1A5, GTF3C1, FAF2, H2BC9, MRPS24, PCYOX1, UBA52, TUBG1, INTS5, ACOT9, DNAJC11, DARS1, SEC61A1, ITGB1, H2AC20, HSPB1, MRPL17, RHBDD2, BCL2L13,
MAMDC2, VPS4A, TOP1, RPUSD4, SSR4, MRPS7, GATAD2A, LONP1, RBMX, VARS2, CAPZB, PYGB, AGO3, RPL21, HADHB, LGALS3BP, S100A6, TARS2, TECR, SPECC1L, RFC3, MAGED1, KRTCAP2, SHMT2, PPIF,
STAT3, SRP9, NISCH, MCU, RPN2, PRPF19, RPS14, EPPK1, MRPS9, HSPA8, STAT2, MYL1, LDHAL6A, VAMP3, AP2S1, TCF3, SRSF10, CPT1A, RAB13, RAB1B, SDF4, MRPS34, PPP2R1A, DDX5, PPIA,
TUBB2A, CCM2L, ATXN2L, MRPS15, PLS3, FASTKD2, RPL23, IARS1, RPL31, TMPO, MSH2, RCN2, RPS6, PRDX4, MYL6, TMOD3, PTRH2, DIS3, ZC3H11A, FOXK2, FNTA, RPL18, MRPS14, SLC25A6, MRPL41,
NDUFAF4, LCK, CHCHD6, NDUFA13, MRPL39, SCD, DNAJA2, TIMM10, HNRNPH1, H3C2, TUBB4B, PTGS2, TXN, ZBED4, VDAC3, DDX28, HSPA1B, DDOST, CNP, HNRNPU, DDX1, TNFRSF1B, ZNF300, COX4I1, POLD1,
MRM1, MRPL51, NKRF, RPLP1, AASS, YBEY, SLC25A11, WDR5, HIGD1A, HSPA4, USP9X, RPL11, XPOT, RPS3A, HELLS, DAP3, CORO1B, CALM1, ITCH, ATP2A2, SPECC1, RUVBL1, SAMHD1, SLC16A1, SFMBT1,
MTG1, SDHA, ALB, TSLIG3A, ACLY, ARPC1A, SVIL, DHCR7, DHX57, GTF3C3, CAMK2D, RPL10, RPL10A, HNRNPH3, ADAR, EWSR1, LAS1L, CLPP, MRPS22, HK1, SDF2L1, CFL1, CSNK2A2, NDUFAF3, FLAD1,
HNRNPA1, YWHAQ, PARS2, RPL5, RPS4Y1, GLUD1, SKP1, POLR2H, GTF3C6, PSMD6, IGF2BP3, LMAN1, MRPS18B, RCC2, HSD17B10, SLC25A21, SHC1, HAX1, TCF7L2, NDUFA5, CYB5B, BSG, H2BC7, NUP98, CMAS,
MLLT11, RACK1, SFXN1, PCLO, NDUFV1, MRPL47, MRPL44, RHOT2, NASP, SARS2, MRPL28, ABCE1, RPL22, MRPS10, RPS20, DHRS7B, GPAM, STOML2, MRPL14, RPL8, AP1G2, H1-3, GADD45GIP1, CCT5, SYNPO,
H2BC26, RARS2, RPS25, SCO2, ANP32B, NUP160, ST13, YWHAZ, TP53, PDK3, HSPH1, DNAJA1, VDAC2, DUT, MCCC2, MRPL27, TMED1, DNAJC7, MYO6, POLRMT, PTBP1, SUPT4H1, CPT2, PRMT5, SP1,
MTA2, PRPF6, PCMT1, OXA1L, HNRNPA3, ECI1, SMC4, SSR1, ARL8A, CAD, SKIC8, NDUFB4, HSPA4L, RPL30, RPS11, NDUFS8, SLC25A10, RPL4, PMPCA, H2BC21, KIF2A, UBB, HSPBP1, CLN5, MRPL10,
VAPA, HACD3, RPL6, CYFIP1, RANBP1, WDR1, BAG2, ALPI, BYSL, MRPS27, HSPA9, MRPS25, SYNJ2BP, AFG3L2, HDHD5, TRIM23, H2AC12, SMPD4, MYO3B, TUBA1C, VDAC1, SLIRP, ATP1A1, TUBB3, RPS3,
FLII, CCT4, ME2, PSMC5, FSCN1, MRPL13, ANXA6, RPS15A, COXFA4, PRKDC, MRPS23, PRKCE, CDIPT, MTIF2, IGF2BP1, ECPAS, AURKB, MYO1C, ARPC4, AGPAT5, RBM39, HNRNPUL1, KDM1A, TOMM5, DHX30,
UPF1, EPHX1, GCDH, MRRF, ILF2, MRPS16, SNRPF, MRPS6, DNAJA3, PCBP2, IPO5, TTC1, MTA1, FAM162A, ILF3, DDX3X, BCAP31, XRN2, MYBBP1A, MRPL22, DCAF1, RPS18, MRPS31, PPID, STAU1,
PRORP, DDA1, ACSL5, ACTG2, CAPZA1, RPL32, PIK3R2, RAB10, WDR6, FKBP8, GMFB, PDLIM7, PI4KA, ENOX2, MRPL49, FAM186B, ASPH, LMAN2, UQCRFS1, TRUB2, PPP6R3, EIF3F, PPP6C, WWP2, MGME1,
PPP1R9B, HEATR1, ZRANB2, COX6C, NCAPG, MYO1A, SLC25A13, MMAB, RAB14, TUBB, RBFA, MRPL50, MYL12A, CORO1C, GSN, NUP205, OSBPL8, SYNGR1, MRPS21, PIK3R3, MRPL19, NOMO2, XPO1, MLF2, SLC27A4,
GRWD1, TNRC6B, UFL1, MCAT, KRT14, RAB11A, OSGEP, WASF1, PMPCB, SLC25A19, HLTF, SSR3, DNAJA4, HARS2, CLN3, DDX41, H1-1, GLDC, RPL27, ELOC, GPD2, H4C6, ERH, EEF1B2, RBM14,
RPS9, ATP5MG, YWHAE, TMED10, POLR2C, INTS6, TIMM13, SSBP1, RPS13, MTHFD2, PCID2, HADHA, HBA2, IMPA1, GSTM1, ANP32A, RO60, RPS7, SOS1, ZNF148, YWHAB, PMM1, MTRES1, MRPL11, YWHAG,
NBPF8, ACTA1, MAT2A, RPLP0, MPRIP, H1-2, FLNA, DPM1, LARS1, KRT1, CCDC47, RBBP7, SLC25A33, H2BC14, TIMM23, SUPV3L1, GTPBP2, PPP1CC, SLC2A1, LUC7L2, CCT3, PGAM5, FUS, ATP5MK, DYNLL1,
RPN1, KHSRP, DPM3, UQCRC2, RHOT1, YBX1, MMS19, EIF3B, RPL18A, CLN6, TUBA4A, KRT9, DBT, DBN1, PYCR2, HNRNPD, WASF2, UBR5, VAV3, CYFIP2, NAP1L1, TFB1M, NUCLEOLIN, CCT6A, SNRPD1,
XPO5, RPL12, PRPF8, RPL17, IQGAP1, TUFM, NIPSNAP1, MBD3, NEXN, MRPL58, HM13, PPP2R5E, ARL2BP, RPL23A, MRPS35, CBLB, HSPA1L, TOMM20, EIF4A1, HNRNPA0, RPL35, TCEAL1, MRPL3, IGHA1, ACTN1,
FLNB, ABHD12, AKAP8, WRN, H2BC3, LIMA1, ARPC2, SLC25A12, AR, RPL27A, PPP2CA, HNRNPK, MRPL37, RALY, GCN1, ACAD9, PGRMC1, AP2M1, KRT18, TM9SF2, RPS27, SART3, THRAP3, GRSF1, DAD1,
PSMD5, RAB7A, SHOC2, XRCC6, RB1, PAWR, S100A11, FARS2, ACTA2, TOMM6, MSH5, CCT7, L3MBTL3, RPS2, UBE2S, AARS2, RPL7, BAX, ACTC1, HNRNPL, TOMM70, RAI14, ECH1, TEFM, H1-6,
TRIM28, SNRPD3, CHCHD2, SLC25A22, DIAPH1, USP7, AP1G1, NDUFS7, SYNCRIP, ALDH1L2, DDB1, LBR, DAPK3, CHCHD3, SLC25A1, KRT17, NEFH, RPS10, H2BC11, DDX21, MRPL9, TFRC, LMO7, TMEM33, SPTLC1,
IRAK1, SRC, EIF3CL, HTRA1, NOC2L, GID8, SLC25A5, EIF2S1, PGRMC2, OAT, MRPL16, ABCB7, RPS28, UBE2O, DHX33, HSPD1, GRB2, PSMC2, TMEM205, H2AC14, UBC, EIF3E, H2BC12L, CEPT1, M6PR,
PABPC1, ATP1A3, TIMM50, SLC25A3, KPNB1, MRM3, LUZP1, TRAP1, MRPS5, H2AC6, COPB1, MICOS13, ATP5PB, LAMP1, PUSL1, NUP133, RUVBL2, RPS27L, LDHA, SMC3, ATP1B3, CALML5, HNRNPH2, RPL28, NDUFS1,
PNPT1, PDCD6, DST, GTF3C5, PPP1CB, RAB6A, ACTR1B, PLEC, XRCC5, CTNNB1, SMURF2, SRPRB, HSPA6, MRPL32, MRPL1, IGKC, MYO18A, TUBA1B, UGDH, ENY2, MRPL55, H2AC4, TUBB4A, TMED9, ERAL1,
IFIH1, MRPL21, SUN2, TRIM11, UBL4A, PTCD3, LDHB, GRPEL1, CLPX, SLC16A3, NPM1, UBE3C, MYO1D, WWP1, DHX15, DHX9, EIF3A, MRPL20
